Organism: Homo sapiens
Source: Harmonizome dataset Allen Brain Atlas Adult Human Brain Tissue Gene Expression Profiles
Set type: tissue
Association: gene-tissue associations by differential expression of gene across tissues
Measurement: gene expression by microarray

High expression (980):
KPRP, LOC283701, SIK3, ERICH4, DDIT4L, ADORA2A, UPB1, KCNJ1, ZNF93, LINGO3, GNG7, PMEPA1, ONECUT3, CDIN1, RASGRP2, METTL8, PDE10A, SYNDIG1L, BCR, FAM168B, RYR3, KREMEN1, IVNS1ABP, PCNT, FOXP1,
RGS9, INPP5A, MMD2, TPBG, FHDC1, RIC8B, DGKB, SLC30A4, TECTA, ENTPD3, STRN, CDH11, ONECUT2, CCDC88C, RAD54L, C22orf31, KCNAB1, RASD2, NBPF22P, TDRD12, KRTDAP, RAPGEF1, YPEL1, PPP1R1B, EYA1,
PASK, ARPP21, FNBP1L, GNAL, LDLRAD4, ANO3, PLEK, FBXO46, JCAD, OBSCN-AS1, SCN4B, GPR52, SH3RF2, ADCY5, TBC1D10C, PDE1B, CARNMT1, PDZD2, DRD2, WNT6, NOB1, PTPN7, MERTK, DGKI, CACNA2D4,
ASPHD1, BBS2, FAM95C, TESC, LRPAP1, CAVIN4, NQO1, C6orf141, MAPK4, GPR88, ACR, TEX15, SLC34A1, ASIC1, BATF, DACH1, ATP2B1, SFN, CA12, RAP1GAP, UBQLN4, YARS1, TMEM131L, ZNF682, TMEM45A,
KCNH4, DACT2, PTPN5, OSBPL8, CAP1, SLC9A7, PPP1R1A, CHST15, ST8SIA3, IL17RA, GALNT1, EFR3B, LINC00319, ECD, TRIML2, HEY1, SLC25A23, ARAP2, STRIP2, DNMT3A, PPP1R7, METTL9, RPS6KA5, ZSWIM6, ANKRD20A11P,
ADRA2C, EML1, DRD1, OTUD4, ANKRD13A, CCDC150, RGS7BP, PPP2R2A, GPR6, SLC25A37, ADD1, ACRV1, LOC643923, MXRA7, SLC32A1, SLMAP, SLK, EDN1, LPL, NRN1L, TOMM70, MAPKAP1, BSPRY, RRP1B, MN1,
FLRT1, COCH, PRB1, MPST, KCNJ5-AS1, ADAMTS19, OAF, MEIS2, EEIG1, PTPN11, SOWAHA, ULK1, RARB, INF2, OPN4, DLX6, GABPA, TNIK, PHACTR1, EDEM1, NPAS4, RGS14, FOXO1, GUCY1A1, WFDC2,
GTF2H5, LINC01551, ITGAE, TLNRD1, RACGAP1, CORT, LRRC10B, MOB3B, SCARB1, CALCOCO1, ME3, PDE7B, HACD2, FAT3, TLE4, ANGEL2, BCL11B, KTN1-AS1, PHLDB3, TMEM44, TYR, NR1I3, RGS20, GRM3, PENK,
DDO, PGAP6, SMARCD1, RAB40B, GPR158, TK1, RPF1, LOC100289058, FTCD, SBSN, RYR2, PEAK1, ABLIM2, MAP3K14, ANKRD20A13P, PPP1R16B, SRGAP1, CORO7, ZC3H12C, ZWILCH, CXCL1, B3GNT2, CCDC39, SH3YL1, CYP46A1,
NFATC2, KCTD17, STK31, MBD2, TMEM158, SAT1, ANKRD20A8P, KCNIP2, TTC12, MIEN1, ANKRD34B, ALG8, CFTR, TMEM272, INTS7, BMP6, RIPPLY3, GPAT2, PCP4L1, SPRED1, MYO10, RBM20, ANKRD20A9P, POU3F1, ADCY3,
MACROD2, TMEM50A, CNMD, HTR4, ZNF516, CDK6, ANKRD20A5P, ZNF732, LINC00239, SPATA13, HS3ST5, PATE2, CHMP3, NCDN, NT5C3B, CORO2B, S100PBP, PRR19, GRIK4, BAIAP2, ACTN2, UBR7, FBXL16, PARP11, FAM171A1,
EQTN, NDUFAF8, MINDY4, LYAR, VLDLR, CDK19, PPP1CA, METRN, TP53BP2, ARMH1, NUDT1, FAM78A, DBF4, SMOC2, ZNF615, CYRIB, ENDOU, SORBS1, ECPAS, LRRC43, MSH3, DRC11, KCNK2, MLF1, LOC729683,
APOC2, NPPB, HPCA, LRP4, DCLK3, NOS1, ANKRD20A3P, PPP1R9A, MECOM, PPP3CA, GUCY1A2, CCN1, NSG2, SNTA1, GP1BB, PWWP2B, MPRIP, PARS2, NIPAL1, ADA, ADAMTS3, NPY5R, PPP2R2B, ATG16L1, G2E3,
OTOF, KICS2, GPR155, DIAPH2, CCDC47, CTTNBP2, CNR1, ZNF710, PCP4, SERTAD4, CABLES1, CREM, EGR2, NCAN, HSPBP1, IGSF11, GINS3, ADISSP, SMPD3, PRKAG2, DOCK4, TBC1D26, MTHFD1, RHOJ, TMEM120B,
CRACR2A, DKK3, ZBTB47, GGTA1P, WWC1, TAS2R1, RPS27, DLC1, DIO3OS, SETD3, CFAP96, ATP13A3, PNLDC1, NDUFS3, TBL1Y, TRIB1, FAM133B, KIF24, TAC1, RFT1, SNX27, SSBP4, TPD52L1, TBX15, PACS1,
PREX2, NETO2, KLF5, DGKH, DENND11, ACVR1C, PCNX1, SIRAL1, ACTR3C, NCEH1, SLC9A1, MARK4, RTTN, WIPF3, SGK3, SLC6A12, FLACC1, ANKS1B, ZNF705D, B3GALT5-AS1, TTC22, CDR2, CFAP68, RLBP1, LOC400684,
ZNF467, JAKMIP1, ZNF432, ALKBH8, CDHR1, ZBTB24, ZMAT2, NCAPG2, USP2, SMAD7, TRERF1, TBC1D8B, CCDC196, USF2, ARPP19, ACTN1, LOC399815, PTGIS, FER1L4, RPSAP15, DHRS4, ZNF385B, MYF6, TRIM71, MYLIP,
KLF15, CDH26, DDX54, CCDC78, EPB41L2, CDH1, VLDLR-AS1, SNN, CCDC7, PLPPR1, SIPA1L1, DPYSL5, CMPK2, RGS2, SLITRK2, PTPDC1, YJEFN3, ARHGEF17, LOC100129781, C5, FBH1, LOC389834, SMAD3, PBX2, PELI1,
PLA2G10, PDPK1, OMD, LRTM2, DGAT2, AGFG2, LTB4R, DNAH6, FRS2, GNAO1, MPPED2, PLBD1, ABHD12B, PANX3, RPSAP9, LRRC56, GPR139, ZNF469, ALG9, WWP1, HTR1D, IGF2BP3, PRELP, DENND1B, MYB,
LRRN1, ZNF106, STOM, KLHL13, BATF3, UCHL3, PLB1, LIMD2, LAMP5, SFTA1P, PRB2, NEB, TPT1P9, OPALIN, LOC344593, KIAA0753, LARS2, SDS, HABP4, KLB, SPEG, TENT2, CD52, RBM48, RIDA,
SLC1A2, DPY19L3, NIN, NEDD4L, DOCK11, PRDM16-DT, DENND1C, IKBIP, TCF3, HIF3A, REXO1, TAPT1-AS1, ROBO2, RNF5P1, RPS20, CHRDL1, SIX3, DCX, EIF2D, TMEM184A, ABHD1, RRP7A, DLX5, SDCBP, RHOBTB3,
TANC2, GREM1, ADAM12, FBXO3, FTL, TEF, CHP2, MRPL35, IGFBPL1, GVINP1, WIF1, TAL2, SYMPK, WDHD1, LTBP1, ZNF883, MAN2B2, GPR149, CD8A, SEC14L1, PRKCH, PDYN, SGIP1, CACNA1H, FAM184B,
ASAP2, ARHGEF2, GML, LOC100131532, GCLC, RDH10, UGT2B17, GPC5, ALDH7A1, ANKRD45, WNT10A, TLE1, ZSCAN5B, WNT16, LINC00342, TOGARAM1, PHLPP1, CLVS1, ALDH2, GPR63, ALPK1, RXRG, LINC02249, SCIN, DTNBP1,
ANKRD18A, ALDH3A2, MYOT, KIAA0930, ALB, APOC1, DIAPH1, DMKN, RERG, TRMT13, COL25A1, PPIL6, TMEM260, SH2D5, KCTD1, PHKA1, GNG5, KLHL25, ANKRD37, CYP1B1-AS1, PLGRKT, FYRD1, ARL13B, OR5T2, OBSCN,
ANGPT2, EP400, TBL1X, MZT1, RNF7, UBE3D, CRYBG3, PNO1, ATOH8, LINC00632, CNNM1, C8orf48, FBLN1, CYP1B1, PCDH10, IFT43, FLJ44635, MYO6, C11orf24, VIM, ARMC2, NPTN, HRH2, CDK17, C2CD2L,
CTXN1, BST2, NENF, LRP12, RBM19, FAS, HLCS, GARIN1A, EEPD1, TMPRSS5, MLLT3, KL, AMZ2, SMARCC1, CHEK2, DECR1, TRMT61A, FOXO4, GSTM2, SLC2A4, CLCC1, TRAIP, CACNA2D3, ACTR3BP2, MAN1A1,
PDGFRL, GAD2, LRRC36, CDC40, VSIG1, CRABP2, IMPA2, USP37, RCN1, NOL8, CEP126, CTPS2, RAPGEF3, C8orf44, TMEM143, RHPN1-AS1, PNMT, DLG1, APLF, ERBB4, TRAPPC10, GLI3, LRRC37A6P, WBP1, SHB,
SYTL5, OVCH1, AMER2, ZSCAN5A, CST3, BBOF1, NAALAD2, B3GLCT, DUSP23, IGSF5, FAR2, PLIN2, GAS2L2, ANKRD36BP1, KIF1C, DNAH11, ADCY9, TRIQK, LRATD2, ELMOD1, COL1A1, BEST1, NEXN, GAS7, LDAH,
LOC100147773, SNORD81, CD302, CACNG1, RFLNB, LRRTM3, CNTNAP3P2, TRAF5, LOC440084, LOXHD1, KLHL2, LAMB2, RSAD2, AUTS2, WDR17, PSME4, CPNE5, INHBA, THADA, H2BC12, DNAH2, AQP4-AS1, POU3F3, DCC, CERCAM,
LRRC39, LRRC7, SLC35D1, ERBIN, ETNPPL, HYDIN, C4orf50, KIRREL2, CASP9, KLF8, TGFB3, ZNF577, UCA1, ZNF473CR, ZFP69, EGR4, PDCD11, USP25, H1-9P, RUNX1, RSPH1, CDH6, SPATA1, RGS8, RCAN1,
SEM1, DDX4, IDH2, PABPC1L, KRABD2, SUN3, C10orf67, ACTR3B, NUCB2, ZFP69B, ACTN3, YLPM1, PTP4A2, KCNA4, GABRA4, ACSS1, DSCAML1, SLC6A13, EEF1A1P24, PTGR2, LRP6, DOCK7, ZAR1, NFKBIA, SLC38A6,
MRC2, MUC20, RANBP3L, CENPO, GADD45A, P2RY1, RASL10B, R3HDM4, FAM120A, TMOD3, VWDE, LINC00158, TBC1D28, SLC4A3, LDB1, LOC100294033, KIF22, DBP, HHIPL1, DENND2C, TCAF1, MYCL, GABPB2, EPHA7, PRMT8,
ZMYM6, FTCDNL1, LPIN2, TDRD5, POLR3B, ASPN, MALAT1, PRKD1, CYP4V2, CFAP184, TANK, ZC3HAV1L, DUSP8, GRID1, GSG1L, PDE8B, HRH3, TBC1D10A, EGLN1, ABCA1, GPR137B, GHRLOS, TARP, SYS1, TTLL11,
RPS6KA2, RNF32-DT, PRR23B, ZNF713, CACNA1E, CPSF7, CASP7, WNT2B, NEK10, EEF1A1P9, CA2, CD58, F11R, ZMYND11, TPT1P4, PTPRN2, KDM3A, ODR4, DTWD1, RPS19, ALG13, ECI2, KNOP1, ABHD17C, PIK3C2B,
LINC01347, C7orf57, PLK2, DHRS4L1, NUP93, RGCC, TBC1D16, ATP8A1, ZNRF3, ALDH4A1, MTND4P12, UBE2R2, FGD6, LPGAT1, KIRREL3, WDR27, DPP6, ADGRV1, PTPN1, LOC389607, CHMP1B, NUCKS1, RNPC3, EXD2, CMKLR2,
GRAMD2A, ADK, RTL5, PTBP3, TRIM66, C3orf70, PPP2R5A, MTMR12, CASTOR1, SLCO1C1, DRD3, EIF4E3, RBFOX1, GSTM2P1, PRKCB, DAW1, P2RY14, MYBBP1A, FAM90A1, ITGB1BP1, ERF, COL9A3, TMEM86B, ZBTB43, CCDC122,
MAN1A2, FAM162A, KHSRP, ASCC3, GLG1, SIX1, EPAS1, NTN5, SHCBP1, LOC646999, ST3GAL5, PDCD1, ABCD1, GIT1, N4BP2L2, RBL2, LAMA2, F3, LNP1, UBL3, TOMM34, EIF4A1, DSE, PDE6B, LACC1,
MTR, IGSF22, LPAR1, CPT1C, GDF15, EGFR, IGFBP7, EFHC1, SELENBP1, RPLP1, SPOCK3, IFNAR1, FAM53B, ACBD7, SACS, RPSA, UFL1, CRIPAK, ERLIN1, HERC2P2, SLITRK6, CYLD, PHF21A, CLDN12, MKRN3,
FBLN5, UTRN, MARK2, DHFR2, LOC644450, MGAT4A, NSUN3, ICMT-DT, ANKRD19P, ZNF708, NNAT, P2RY2, SORCS2, FLT4, KIF19, LOC442113, KRTAP10-5, SLC4A4, NT5E, CENPB, NIFK, LGI1, SEZ6, USP36, LRP3,
NEK3, BCL2L10, TDRD9, RUNX1-IT1, CCNY

Low expression (609):
PPM1J, TMEM108, COL21A1, BEAN1, EAPP, CDADC1, MTHFD1L, ADRA2A, SMPDL3A, PALM3, TCERG1L, CKAP4, KRT86, ACOT9, GPR68, PGAP4, MAGIX, TRPV2, GOLPH3L, TUBB7P, TUBB4B, DAAM1, AK1, ELAVL4, PRELID3A,
EBPL, BBC3, CIMIP2A, SCX, LOC344967, SYT13, SIDT1, CA13, GOLM1, PIM1, AIG1, FBXO27, ALDH1L2, CHST8, NFU1, TTPAL, AP1M1, GRP, PSMG1, NOS1AP, PRKAR2A, KCNJ6, PTPRU, RET, CDC42,
NAP1L3, OBSL1, GOLGA7B, LSM11, TMEM267, C1orf174, SMIM29, GPR162, BLVRA, LOC729164, MAST1, CA10, ZNF544, AHNAK2, GNAS, KPNA5, RANBP1, ADCYAP1, RUSC1, CCDC24, GFER, EFR3A, MYO16, EPDR1, RNF19A,
NQO2, PPP1R17, TBKBP1, TMEM65, KCNK3, MAPK8, BICD1, TP53I11, INAFM1, FAM241B, RAD51C, TRMT10C, SH2D3C, COMTD1, GABBR2, KNDC1, CCDC186, GFPT1, TMED3, PLCXD3, UBA1, CACYBP, PRKACA, FCRLB, PPM1E,
CIB2, SRGAP3, UBXN10, TMX4, SHOC2, RTBDN, TUBA3D, CCDC184, TMEM163, EIF6, PTS, ACTR10, TUBB3, BCL9, TOM1, ANKRD34C, VSNL1, GALNT9, FRS3, GPX1, FAHD1, DSTN, RAB14, NANS, APOL2,
ST8SIA1, RMC1, CHP1, TPST1, RGS6, PRR3, MYG1, RAB1A, ABCA5, MAP1B, KLF12, USP27X, LRRC75B, TUFT1, EIF4E1B, PODXL2, BDNF, PSMC1, GFRA2, FNDC10, CHAC1, RHOF, TMIE, NGLY1, YPEL4,
TCEAL1, TUBB, NAP1L5, CISD2, ASL, UBE2QL1, ABTB3, YIPF5, HDAC9, ELAVL2, TUBAP2, EEF1E1, SEPTIN6, PITPNA, MYRIP, SHANK1, CRACD, GPSM1, IFITM10, KCNK12, AFF2, TRIM32, TUBA4B, LOC730101, FLOT1,
AQP11, RTL8A, CAMK2D, SLC25A36, SLC9B2, UBFD1, ANTKMT, MAGI3, KLF11, KCNJ3, MKRN1, SEC62, ANKRD46, SNCB, SNX8, AMPH, FIBP, MORF4L2, UNC119, UAP1, LOC613038, CNTN6, DIPK1B, UBE2E2, PSMD13,
PRPH, TRIB3, TUBA1B, HMGCLL1, TMSB15B, PDP2, FLT3, ARL4C, ATP6V1A, CCNB1, TRAPPC3, MAP1LC3A, OXR1, MESP1, LRFN2, IGDCC3, MADCAM1, B4GALT7, RNF149, FAM220A, TRPC5, CDKN3, GNG13, TSC22D2, SSH1,
CITED2, TUBA4A, SLC29A4, TNFRSF11B, TLE6, RWDD2A, PGM2L1, ANKRD9, UBE2N, MAGED2, MAN1C1, SLC43A2, H4C3, RBM11, CHPF2, SNX10, MLLT11, SNX14, RHOV, SLC39A14, DKK1, SEZ6L, RARRES1, SMAP1, LOC100268168,
VDAC3, CCNF, DENR, ST20-AS1, APLNR, LYRM1, PPP2R5E, CCDC177, TIRAP, LINC00205, CNTN1, GRPEL2, XXYLT1, CHRNA4, LIMK1, TMEM237, PRDX2, ATP13A2, SLX1A, SLC7A6, MORF4L1, PPIP5K2, MAP2K6, TUBBP6, SEC61A2,
TBC1D9, RGS19, GLI1, IRS1, TMEM14A, C9orf72, HSF2, MAEA, IFI27L1, NAPB, SLC37A4, SPMIP5, CHAC2, SPIRE1, ATP8A2, CPEB1, FXYD2, CTH, STMN1, ENDOG, BCKDK, DLG5, ATP1A3, EID2, ZDHHC21,
PITHD1, MRPL21, ACYP1, MAP1LC3BP1, GRIA4, SLC27A4, CNRIP1, ADCY8, PCYOX1L, TRO, RNF215, PEX3, MYL7, CLTA, ONECUT1, SORL1, DNAAF2, SLC6A15, MRPS24, DCUN1D5, UBQLN1, RANBP17, OCEL1, PSMC1P4, TBCC,
EXOC8, CLCN6, CD6, ARHGDIG, GDAP1L1, TCEAL7, KIFAP3, GPX1P1, SNAP91, TUBB2A, MOSPD3, SLC25A32, APOO, RSPH9, RSPO3, STRAP, PSMB4, KIF3A, MAST2, PNMA3, GEMIN6, ST20, QRFPR, MTMR9, CLUL1,
LGI2, BNIP3, AUNIP, YWHAH, EFHD2, RNGTT, CADPS, ASS1, RPL13P5, GEMIN7, NRN1, RFX5, HDAC5, INSIG2, TMEM169, MBOAT7, SNX16, DYNC1LI1, FUT1, ESYT1, PCK2, CELF6, CDS2, SPATS2L, MPP3,
MRPS23, PYGB, PNMA6A, SEPTIN9, H4C13, RHBDL1, BPGM, PRR13, VCP, THAP8, NCKIPSD, NALF1, TMEM35A, SC5D, TBPL1, SPHAR, PKP3, INSIG1, TUBA1A, OTULINL, EEA1, TRAPPC14, NECAP1, PRDX5, HSD17B11,
RSL24D1, RAB37, FZR1, MARCHF11, LOC389705, SYNGR3, PABPC1L2A, CARD19, STX12, SLC35F2, ZNF358, BTBD3, KCNK9, NAP1L2, TRIM27, CPEB3, ASNS, PKIB, YWHAQ, MRPL42, ARL6IP1, CAMK2N2, CAMK2G, GLYATL1, LIN7A,
TBK1, ATP6V1F, MAP1LC3B, NPM2, ATP6V1B2, STRIP1, BCL2A1, HSPA8, MYO15A, GPR161, TBCCD1, TIMM22, GPA33, FDPS, SLC29A4P1, DPY30, NIT1, HAPLN4, SPIN2B, LDLR, PIAS3, TMEM60, VPS8, SHISA6, PPP3CC,
SPRY4, IRS2, RAB11A, PPARG, CORO2A, PGK1, SULT4A1, TPGS2, MAPK8IP2, ATP5MC3, TM6SF1, MRPS21, ALS2CL, PSEN2, STMN2, ACAT2, CCNQ, ATP6V1G1, PIK3CD, CABLES2, MAGEE2, PPOX, LINC00473, TCP1, CXXC5,
GRIN2D, RCN3, MRPL57, NFKBIE, SCO2, TEX30, PDIA2, MAP3K9, KCNC4, APMAP, ST7, ABCG4, VOPP1, ZDHHC8BP, BHLHE22, PRPS1L1, STAM, TUBG1, SNU13, NDUFAB1, TTC9C, GARNL3, NAGK, IGSF21, GABRG2,
TUBB8, HIVEP1, TMEM97, COMMD9, POLR2K, PPID, SHC1, CD83, CNTN3, HPCAL1, BRME1, SMYD2, GRK2, LIN52, EPHB3, SCPEP1, COL6A1, DHRS2, ORC3, GNG3, ACOT7, CBLN2, LRRC74BNL, DERL3, ZNF33B,
PLPP7, DOK4, ITPRIPL1, ABCA7, NWD2, WNT5A, LNPK, VPS28, CDC37L1, ABLIM3, S100A6, SRPRB, LAMA5, TCEAL8, MOAP1, BICDL2, GNG2, TRMT112, SOX15, ARRB2, TMEM183A, DYNC1I1, ZFAND1, FDFT1, TCEAL3,
CLMP, LRFN1, IQSEC3, EXD3, MNMIP1, ASB13, KCNC3, SLC27A2, DISP2, TMEM14C, GPAT3, C17orf75, WDR37, METTL22, KIF26B, ZDHHC7, GUCA1B, GCHFR, BLOC1S2, GSK3B, FXYD6, HACD1, LSM4, GAN, IGLON5,
VWC2, SEZ6L2, GNAI1, NRXN1, MLXIPL, RTCB, AVEN, SULT2B1, ZNF219, ATP6V0D1, HSPA4L, RANBP6, RBX1, CERK, PSMC1P9, PSMD12, ASNSD1, CLEC2L, TIPRL, NME1, PIP4P2, SLC2A6, RTL8C, ZNF681, LINC01011,
EEIG2, ELAC1, ATP6V0B, LSM12, PRC1, MOB4, ADAM21, RGMB, RASGRF1

Set: putamen, left
